Organism: Homo sapiens
Source: CellMarker 2.0
Tissue: Kidney
Condition: Recurrent renal cell carcinoma

Marker genes (2):
- PECAM1 (platelet and endothelial cell adhesion molecule 1): experiment (PMID 35121646)
- PLVAP (plasmalemma vesicle associated protein): experiment (PMID 35121646)

Cell type: Vascular endothelial cell, Kidney, Recurrent renal cell carcinoma
Cell Ontology: CL:0000115
Papers: Single-cell transcriptomics reveals a low CD27 T cell infiltrating state mediated by fibroblasts in recurrent renal cell carcinoma +. Journal for immunotherapy of cancer 2022 (PMID 35121646)
